IRE1-RACK1-PP2A complex
Rattus norvegicus, Gene Ontology annotations

A protein complex consisting of IRE1 (Inositol-requiring enzyme-1), RACK1 (Receptor of activated protein kinase C 1, GNB2L1) and PP2A (protein phosphatase 2A). RACK1 acts as an adaptor to bridge an interaction between IRE1 and PP2A.

Identifier: GO:1990630
Parent terms: is a protein-containing complex
Aspect: cellular component
Evidence codes: IEA electronic annotation; ISO sequence orthology

Genes annotated directly (2):
- Rack1 (receptor for activated C kinase 1): part of, ISO
- Ern1 (endoplasmic reticulum to nucleus signaling 1): part of, IEA; ISO
